Organism: Homo sapiens
Source: GTRD 20.06 (part 9 of 9)
Method: at least one ChIP-seq meta-cluster of the factor in the promoter, -1000 to +100 bp from the transcription start site

Bound genes, continued:
SPN, ENSG00000111850, ABHD10, FAM135A-AS1, AC084030.1, COX19, SNTB2, MDFI, ENSG00000226425, KTN1, AC147651.3, ENSG00000257129, ENSG00000261514, SP6, SLC16A1, PDSS2, PRIM1, RBAK, AGPAT3, AC009806.1, MIA3, MISFA, CEP170B, DDX56, C1GALT1C1,
MRPS6, POLG-DT, PEX3, ENSG00000283511, XPA, OARD1, SEC13, CTSF, SNHG26, C14orf180, LINC01381, ENSG00000236172, PXMP2, ENSG00000239941, CPED1, ELOVL2-AS1, RPA2, ENSG00000249786, PART1, GPR27, LINC02273, ENSG00000213713, VWDE, S100A16, LYN,
PDE1A, CTF1, TMEM135, LINC02724, AC087239.1, ARIH2, SEMA6A-AS2, JSRP1, AC098479.1, ZNF821, ENSG00000279063, MGAT3, SNORC, AKT1S1, ENSG00000260870, SMCO1, N4BP2, CDIPTOSP, FBXL14, MIR548T, MGST2, RN7SKP210, SLK, APEX2, CPA6,
IP6K1, AC245014.3, POLDIP2, NME4, STPG3-AS1, LOC105376944, PPM1M, DCXR, ZNF580, PDCD2, IGLVV-66, HAL, AC007389.5, IGLV5-45, LINC02870, LINC01398, ENSG00000257680, RPS10P5, SMARCD1, RPL26, DGAT1, S100A1, ENSG00000228687, QTRT2, RNVU1-22,
NEBL, PHETA1, PRP4K, LOC375196, ZNF331, WDR7, CTPS1, CARD11, NPHP4, CRKL, HSPA13, ENSG00000226098, PCBP1, ARMC10, ENSG00000277986, MYOZ1, ENSG00000279459, ENSG00000225632, ENSG00000248351, TAF10, ENSG00000215154, ENSG00000283472, TONSL, SYNPO, AC104472.1,
LRRC34, TEX30, RBSN, ZNF708, TMEM255B, EXOSC9, LRRC61, ENSG00000255968, RPS15A, RNU6-277P, PIP4K2B, MIR584, CCDC167, GINS2, RN7SL813P, HLA-DMA, AP001062.2, LINC01885, ENSG00000237586, LRR1, NINJ2, CFAP210, TNS4, TUSC2, SLC6A3,
ETNK1-DT, CP, ENSG00000267532, NEK7, EPM2A-DT, ACY3, LEO1, CAMTA2, KLHDC2, TCEAL1, RBL2, EXOSC8P1, ENSG00000257921, PAX9, ENSG00000272146, LOC124901619, TCF24, ENSG00000250762, AC004466.2, RBM26-AS1, SULT1C2, FXN, AC018558.1, GPR83, SNED1,
JPX, MZF1, ZNF593, OLA1, GPR137B, SSH3, HBP1, SLC38A5, FSIP1, COPS7B, ESRRB, BAIAP3, HES7, OBSCN, LINC00242, VOPP1, CTNNBL1, AC211433.2, NAA25, RIPOR2, AC011773.1, MIR885, ZNF770, ICAM5, ENSG00000249846,
ENSG00000226242, TLN2, ENSG00000255585, PRKG1-AS1, LOC105373418, CCDC33, ZCCHC4, ENSG00000259753, CORO2A, FRYL, RN7SL847P, ICAM3, CTCFL, PIGS, ECSIT, LIN7C, LOC101927259, PAK4, ENSG00000232983, RNVU1-21, ADRB1, ENSG00000172974, AC084291.1, CCL2, ENSG00000273171,
RSPH14, SGPP2, PLD5, HOXC-AS1, KAT6A, RPL35P5, ENSG00000270435, DUSP4, KCTD11, PTHLH, SRSF10, MIR4279, UBFD1, IGHV3-13, ENSG00000280247, CPA1, ITGA9-AS1, RNU1-67P, AC010336.1, CCDC127, SUGT1P4-STRA6LP-CCDC180, AL596094.1, POLE4, LOC124900297, FAM32A,
CPT1B, NACC1, CEP295NL, ENSG00000272277, RPL23AP77, SLA, ATP8B1, LOC105375610, AC092265.1, MSL1, LRRCC1, PGBD1, LINC02072, ANXA1, SAP30-DT, LRRIQ3, IGLV1-40, EXTL3, MICOS10, ZNF32, GRHL2-DT, AC124283.1, AL050344.1, RFNG, LOC124905013,
CFL1P1, RTN4IP1, S1PR1, GIMAP5, ATXN2-AS, VLDLR, MAMDC2, RNU6-714P, ENSG00000249026, SEC61G-DT, RPL26P29, CD99L2, PSMA4, LINC01694, AC023509.3, GRIA2, KIT, RPP38, USP1, SCD5, RN7SL306P, PRMT9, TIGD4, SIX2, NHLRC1,
PI4KB, AC008676.1, ENSG00000197815, CLDN12, ENSG00000279407, GGNBP2, PADI2, TMEM129, CPSF6, WNT5A, EPB41L3, CD79A, SLAMF7, SYP, OXA1L, LOC101927557, AC079015.1, ENSG00000267472, NDRG2, ENSG00000250727, LINC02139, ATL1, DIP2B, AC013472.2, RNU4-60P,
TPT1, ENSG00000279742, ITPKB-IT1, TBC1D19, RN7SL749P, ENSG00000189423, MIXL1, SAMD13, FOXD1, GSTZ1, L2HGDH, DRD1, THAP1, CHTF18, CSDE1, AC125603.3, ENSG00000255093, SMKR1, NMNAT3, GEM, INIP, STOML2, RAB35-AS1, AC099567.1, YIPF7,
SFXN4, VKORC1, MFAP4, AL451007.2, RNU4-2, ENSG00000255144, CSNK1G2, SLC36A4, IRF7, LOC101927609, AC007879.2, ENSG00000269403, RAD21-AS1, ENSG00000253232, YWHAH-AS1, ENSG00000259545, MTCL3, TRAF2, MUCL1, C2orf76, SLC41A2, H3C11, ZFYVE1, BTC, APLP1,
FOXN2, AP001453.1, ENSG00000250966, ARHGAP44-AS1, FAM120C, ZFP91, ARMC1, RAB5A, CYP27C1, FBXW4P1, ZDHHC2, TTC9, SOCS6, AC055811.1, PRODH2, NDUFB1, ENSG00000240163, ADGRE2, EPHA1-AS1, ENSG00000278863, PLXNC1-AS1, ENSG00000278861, ENSG00000260302, ENSG00000272994, KIF17,
TRRAP, ENSG00000277072, ENSG00000258311, CHSY1, PLD3, ZNF714, GRHPR, AC022098.2, PLAAT2, GATC, TMED7, CT66, S100P, L1TD1, EPAS1, ECHDC3, MS4A7, KLHDC3, AC104521.1, C8orf76, MOCS1, AARS1, ANAPC10, GALM, SLC35A5,
GPC6, ENSG00000234509, PARP10, STAT4-AS1, FAM3D, ITGA2, MAGOH-DT, TMC1, MKNK1, ZNF639, CCDC28A-AS1, LINC02288, COG6, RN7SL688P, AC009902.3, ENSG00000264070, SCRT2, TXNDC16, RNU7-20P, ZDBF2, MRAP2, C5AR2, TRMO, FOXM1, TMEM234,
ENSG00000259720, PPT1, ENSG00000255568, OXSR1, PTPN18, NTSR1, AC068580.1, DNAAF4-CCPG1, POU2AF1, SNX2, FRG1CP, MMP15, LINC03046, MYOCOS, BCKDHA, AC005921.2, RNU6-117P, RNU7-30P, LOC124904522, ADD2, CCDC85A, RN7SL525P, ENSG00000258790, RPL39, TIGD5,
EXTL1, ENSG00000261227, ST18, MED1, KRT4, AC004156.1, RPL19P14, ELP6, ZFPM2, SV2C, SNX10, APOOL, KCNV1, CECR2, SLC7A7, RPP14, NUCLEOLIN, RHOT1, ZNFX1, TMEM232, CDC27, KANSL1-AS1, RUNDC1, ENSG00000260924, SNX1,
CFAP74, FBXL16, LTK, MIR1284, ACTN1-DT, HMGCLL1, ANKRD17-DT, NDUFA6, ENSG00000257878, WNT7B, RANGRF, MPP4, PLEKHO2, DMAC2L, KLHL28, ENSG00000225329, DEPTOR, SH2D5, CELF6, KCNQ1-AS1, DTNB, CALB1, TNFRSF10D, KCNIP1, ZNF252P,
ARHGEF19, C2orf92, CCNB3, RPL35A, AL158832.1, ALDH2, ENSG00000267121, ZCRB1, KRCC1, RBM25, ARAP3, AC011481.1, RBM3, LRFN3, RNA5SP146, ALKBH8, ENSG00000187534, C1QTNF12, ENSG00000262001, HOXD1, MINDY1, ENSG00000229715, ATF7IP, LAGE3, MIR200C,
ZBTB8A, LINC02245, ZBTB26, LINC02166, ENSG00000258754, HEXIM1, AC092468.1, RHBDD2, LOC101929698, LRRC28, CHRNB4, LRRC24, PHF13, OFD1, CEBPE, AC079384.1, H2BC12, H2AC15, MME, FLOT1, CNTLN, NBN, HAX1, LCP2, MAP3K20-AS1,
INCA1, STEEP1, ZNF746, SLC44A1, H1-9P, YWHAH, ALPL, SLC2A12, CREB3L4, NUAK2, AMDHD1, ENSG00000258793, ACO2, SNORA8, FREM2, CAPZB, ANKRD13C, GAS2L1, KIAA1614, RAP2CP1, ENSG00000279243, ENSG00000257514, CAVIN3, PDPR2P, LINC01503,
ENSG00000268107, ENSG00000227245, LOC105375614, ENSG00000261423, SMAGP, LARP1, PGBD5, IQGAP2-AS1, TMEM165, CEPT1, DMWD, ENSG00000249888, TRMT1L, MYSM1, CROCC2, ENSG00000215838, UGCG, RAD51D, DERL2, MARK2, ENSG00000280037, PAAF1, C12orf75-AS1, AC004233.3, PTPRO,
ANKRD34A, ENSG00000260519, AL358472.4, MLF1, NUDT16L1, BUB1, GPR37, AC118658.1, ITFG2-AS1, ENSG00000268364, CHN2, SERPINB10, AC013451.2, TMEM109-DT, PRKY, RPL34-DT, DMXL1, AC023906.3, ABHD16A, ENSG00000215006, FGF12-AS2, PPP1R2, C1QTNF2, IGHJ1, LOC101928188,
MAML1, ENSG00000273025, MIR4276, COX10, RNASEH2B, TIMM17B, INTS6L-AS1, RASSF4, KCNK4, MARCHF8, MEX3D, ADAM10, SNORA44, INTS15, B4GALT6, CHAC2, LIPT2-AS1, CGREF1, MAP7, MIR3927, Vault-3, MADCAM1, ENSG00000228327, OSGIN2, GMPS,
ANKRD36BP2, ENSG00000237092, SYT9-AS1, ATR, PGGT1B, AC006449.2, TFB1M, ALDH5A1, PCDH1, RPA1, INTS7, TRIM29, AC012615.1, CDH22, EWSAT1, MTOR, CACNB3, AL928654.2, RPL7AP82, DENND1B, INO80, PEX11A, IFRD1, METTL14-DT, NLRP3,
TMEM121, THAP4, AC062015.1, CENPA, RBM15, TFPI, PPP1R21, MIR3170, ADORA1, PLA2G4E-AS1, TST, DSCR10, TLCD4-RWDD3, WDR93, AC079414.3, RIN2, RPL9P33, ENSG00000238045, CREBRF, APBB3, RNU6-55P, CLCNKB, METTL26, SIPA1L3, AC118754.2,
PTRH1, ARFGAP1, SYMPK, AC116351.2, UACA, FAM229A, ENSG00000279692, ENSG00000235159, CCNC, CYB5R5, KCNQ5, SCAT8, NTN4, AC243960.1, UNC50, CCDC62, IDO1, AP006287.2, PDCD1, SFPQ, ENSG00000229101, CYP4F12, NEIL1, CTLA4, EIPR1,
PHLDA1, ENSG00000237892, ENSG00000279174, ENSG00000248955, LINC00410, HSD17B11, PSTPIP2, MAN1B1-DT, TPD52L2, AOC4P, PTPRC, ENSG00000246877, ENSG00000233805, IL17C, PCDH19, RDH5, RPL28P5, GAPVD1, MRPS28, MIR4674, RPS20P29, ENSG00000256128, ATRN, AC241644.3, FLRT2,
SIKE1, MIR4536-1, AC097641.2, PPFIBP1, DIRAS1, ATP2A3, NKAIN4, SMIM15, SLC9B1, FZR1, SDF4, DMPK, TEC, CYS1, ZBTB18, MAFB, ZNF407, ATP5PO, FMO9P, ADORA2B, POLR2J, IL12A-AS1, C4orf46, ENSG00000279086, INTS6L,
GPATCH8, PLXDC2, MYO1B-AS1, MIR5708, SMO, ENSG00000261485, SALL4, SYT15, EXOSC5, AL592071.1, ENSG00000278987, ENSG00000273189, PNMT, CITED1, RNASEH2A, PXMP4, ENSG00000259592, MIR609, ENSG00000280550, ATP6V0D1, KIAA1549, CXCR5, NUDT9, CCN2, MRPS14,
DQX1, DOCK5, HCG18, ENSG00000283310, AFF4, PAFAH1B2P2, FAM47E-STBD1, HLA-F, LGMN, NPRL2, LINC02961, ANKHD1-EIF4EBP3, ENSG00000267299, ART1, FN1, C1RL, HNRNPUL2, DAB2, PFDN4, CCDC39-AS1, UGT2B15, ENSG00000204055, ENSG00000236394, CLEC17A, RPL26L1,
ACACB, NSUN7, LRRK2, PADI4, ENSG00000256632, ENSG00000218617, BBS5, LOXHD1, FAM110A, DGUOK-AS1, MT-TD, ENSG00000230201, ADAMTS1, PLEKHH1, MED13, WDFY1, RNA5SP243, GNA15-DT, PRKAR2A, LRRC8B, SOST, DTHD1, TGFBR2, USP7-AS1, PI4K2B,
ENSG00000230155, BMP1, CCDC15, FOXO3, CSTF1, TMEM41B, F2RL1, ATP4A, NOP2, PABIR1, EGR4, ENSG00000116957, NR2C2AP, ENSG00000183929, IGFL2-AS1, MAP1LC3B, DHRS13, ENSG00000227710, ARHGAP35, AL133481.1, EGFL8, CREB3, RSPO3, ENSG00000257341, XXYLT1-AS2,
ENSG00000267084, SUMO1, TNPO1, RAB10, TESMIN, RGS9, PGBD2, PIK3AP1, MIB1, ENSG00000266304, SHISA4, AC009720.1, SMG7-AS1, ENSG00000271200, B3GALT9, SH3BGRL3, NR3C1, ENSG00000270802, NEO1, TTC9B, PANO1, AHI1-DT, LINC00507, SOCS3, NIBAN2,
ENSG00000280152, RPL26P28, DDX5, LOC124904686, UBE4B, MIR3934, LINC02265, AF279873.3, RPSAP17, AP001269.4, AC105345.1, AL161668.4, ETS1-AS1, ENSG00000212127, ACTR8, USHBP1, ENSG00000245552, CDK2AP1, KRTAP12-1, MPHOSPH10P1, ENSG00000236643, DNAAF11, GGA3, DSCAML1, STING1,
EID1, EEPD1, ENSG00000237118, SLC25A27, ARL13B, LURAP1L, ENSG00000254352, LY75, AC009509.2, SYNJ2, LINC02747, POR, ENSG00000268790, IFITM10, ST8SIA1, MIR200CHG, TMEM100, MIR2114, ZBTB17, ENSG00000253294, BTG4, AP3S2, NCOA4, ENSG00000269961, NCOA6,
SLC27A5, NUF2, PALB2, PACRG, MND1, AP006547.1, KCNA6-AS1, ATP6V0C, CMKLR1, LINC03008, SOD1, SPACA3, ENSG00000233108, HLA-A, ENSG00000279066, ALG13, RNF207, AL050403.2, NEUROD4, RNU1-38P, ASNSD1, LENG8, TMEM132E-DT, PYCR2, EXOC6B,
SNRPA1, LINC01410, LINC00635, ENSG00000267110, FITM2, NUP210, CAMK1D, AL139099.4, SERHL, ATOSA, MAP3K7CL, MIR938, GCC2-AS1, MAPK8IP3, FTSJ3, LINC02728, ARG1, ENSG00000255513, SAP30L-AS1, FAM133A, AL357033.3, CLPTM1, RUBCN, NOP58, EIF2AK3,
NFE2L2, ENSG00000233672, CPB1, ASXL1, RSPH9, NCR1, ENSG00000243280, SNAP25, TTLL12, RASSF8, PGM3, ENSG00000233483, WNT7A, MYL5, ENSG00000280046, DUBR, CST7, NECTIN3, ENSG00000254512, CACYBP, FASN, SYTL5, ENSG00000257622, GTPBP3, ADGRA2,
SMIM12, ENSG00000230400, TRMT61A, LINC01315, KLRC2, ENSG00000220871, LOC105369187, SNHG32, SYT14, HOTAIR, LRIG3, TTC8, TFR2, CYCS, KAT14, AC008659.1, MIR7155, RAC1, HPF1, POM121C, LOC124906712, DNPEP-AS1, MIR6753, MPP7, AC117386.2,
ENSG00000279348, SHB, MIR5698, SETD9, OVCA2, GOLGB1, KCTD1, PCDH17, IL10RA, NUP214, TMEM272, NPTX2, SMU1, ENSG00000228917, RNU6-1141P, PRRT3, AP003306.1, MPP3, CFAP221, NANS, LOC105376429, ENSG00000244153, TBR1, PITPNB, DUSP26,
TMEM154, DNAJA2-DT, CASK, MIR4727, GLP2R, LINC01910, FAM227A, AP001970.1, DHFR2, CDC20, GZMOP, TRIM26, GNAO1-DT, ATAD1, CD109-AS1, AF124730.1, LOC124905134, C2CD5, SRGAP3-AS2, AC009093.4, ABALON, EIF2AK1, NAA80, BCAS3, TEX26-AS2,
KDR, LIAS, MIF4GD-DT, DMTF1, NUP93-DT, COL19A1, BIVM, TPTE2-AS1, FAM149B1, RNU6-1190P, AC112198.3, SNTG1, LAMTOR3, LZTR1, PRSS55, TRIM41, TRIM7, ZNF701, REX1BD, LOC100505942, INTS13, AC123595.2, LOC100421093, ENSG00000266120, RNU6-1219P,
COL4A3, ALDH18A1, ENSG00000204791, DENND5A, ENSG00000280302, LOC124904917, INPP5E, WWP2, RFX7, ENSG00000223669, ITGA3, ODC1, RBPJ, ZNF440, BRD1, MDP1, TNRC6B, CDC73, RBMS3-AS2, ID2, BLCAP, ENSG00000261487, RAET1G, ELMO2, PHLDA2,
TIGD1, FBN1-DT, FAUP4, HASPIN, ENSG00000235010, IFT70B, PCSK4, ENSG00000277830, CCNG1, AL035420.3, ETFA, LOC105375341, CLPP, HSD17B4, CNIH4, PYCARD, EFCAB7, DNASE1, ENSG00000215440, AP3M2, TRAPPC1, BGLAP, UCHL5, SEH1L, HAMP,
MUC6, CFAP298-TCP10L, SEC61B, DISP1, ENSG00000278020, AL160408.2, GOT2P3, CAMKK2, ISL1, ENSG00000251508, LINC02243, TASL, RPL34P18, AL137071.1, AC233992.3, AC134312.6, MAPK6-DT, IGSF1, SLC35E3, NOL6, FBLN2, ARMC3, ECH1, ENSG00000253528, ENSG00000283224,
PRSS36, ZNF556, RPS6KA1, TAF11, PARP14, CLDN7, LYPD1, GJB1, AKIRIN2, EPCAM, ENSG00000235297, LOC124900558, AC005256.1, MT-ATP6, LINC00161, PRC1, HLA-E, DUSP23, DISP2, SNORD36B, IGSF8, PNKD, ESR1, PDE4A, MAL2,
RNF43, MMS22L, CDKN2B, CENPU, ULBP1, ABI1, AP000915.2, INTS10, VPS45, AC022144.1, FGF1, ATL2, PEAK1, STAT6, SNORA13, ASH2L, AC003101.2, SLC26A10P, IL12A, SNHG25, ENSG00000259269, DGCR2, KATNAL2, AC018557.1, GNGT2,
PRDM14, AL118558.3, CABIN1, CDC50B, RPL10, ENSG00000259500, KCNK10, PDCD6IP, MIR34AHG, ENSG00000235910, TRIM6-TRIM34, EFNA3, CDC14A, ESPNL, RLIM, LYPLA2, BRF2, UGDH, ZNF724, HDHD5, THRAP3, LINC00240, LINC00857, TRAV13-2, PMCH,
NANP, PITPNM1, DNAJC10, SUZ12, AC027682.4, TRIB2, AP3S1, MINAR1, RPL34P10, KCNMB4, KTI12, AC010967.2, ENSG00000263146, AC079949.1, CPN2, WARS2, TFEC, AC013549.3, CHROMR, SPIN4, AL355472.2, POP1, MIR6860, AL160411.1, CRYZ,
USP14, GCNT2P1, MFAP1, RNF125, C12orf43, ZNF236-DT, ECT2L, ZNF8-DT, TAP2, CFAP100-DT, YDJC, GLYATL1-AS1, ITGB3, KCNMA1, SRCIN1, HEY2, LINC01271, SMARCD3, ENSG00000226523, ENSG00000250522, CTSO, TTLL3, TNFRSF8, ENSG00000279748, CPLANE2,
DENND3-AS1, C2orf68, TALDO1, OGA, ENSG00000263585, ENSG00000204872, RPL7P30, DBNDD1, RBBP5, AC022537.1, VCPIP1, RPL22, AL627171.1, SUPT5H, MTUS1-DT, RCOR3, CYB561, PTPRN2, SP2, MIR5696, REXO4, NT5M, MKRN2OS, TMEM179B, RAD51B,
TTF1, DCN, CRYGC, RNU5A-1, TRAPPC2, ARL5C, ECI2, LOC390332, COQ7, C5orf47, ENSG00000283179, ORC3, HOXC5, CIAPIN1, C9orf85, UBQLN2, USP41P, PTPRE, CD79B, PTENP1-AS, RPL21P43, ENSG00000235354, KCNAB2, RN7SKP57, TMUB2,
SACK1H, KTN1-AS1, PPP1CA, MAPKAPK3, SCARNA13, CRTC1, TPST2, SLC7A10, SNX22, BNIP2, TMEM14A, CCT2, ENSG00000263082, LYPD5, AC254633.1, ENSG00000259788, OGDHL, MRRF, RCAN2, FGFR4, MIR4525, ENSG00000235848, PREX2, PORCN-DT, CNBP,
IFFO2, NEDD4, LIMD2, F2RL2, RN7SL832P, ENSG00000234060, MIR4665, LINC02547, LRIG3-DT, ENSG00000182109, GAB2, ENSG00000267506, GDF2, NOTCH2, PTGS2, AL031848.2, ABHD6, GARIN1B, SPSB1, TMEM78, HTR5A, ENSG00000248538, ANTXR2, SLC25A11, ENSG00000280186,
PHYHIPL, ENSG00000271333, LINC01332, TBC1D12, ANGPTL8, SPRED2, ENSG00000232698, LHFPL2, CHRNE, RTRAF, LGR5, MSL3, MESD, FBXL3, ESPN, LNCATV, CELF2, ZNF599, C2orf48, LRRC10B, FZD3, ERICH1, IMPA2, ENSG00000229497, DLEC1,
H2AC14, RNU6ATAC36P, DACH1, FUBP1, NAA15, LOC124902769, CCDC144CP, CARD10, NUB1, LDHC, FBN3, ENSG00000225885, SHISA8, ARFGAP3, ENSG00000230312, TBC1D2B, LOC101929460, KCNH5, N4BP1, CDK5R1, TMEM14C, ENSG00000248682, RPTOR, VPS4B, GRAMD1A,
DCLK3, SETD5, RARB, LINC01929, BTBD1, LOXL1-AS1, CTB-30L5.1, COX7CP3, ENSG00000279025, DGKZ, AC025259.1, IFT57, AL121892.1, KRTAP5-14P, ZNF529-AS1, RPS3AP18, PGAM5, FEZF1-AS1, POC1A, WDR38, KCNK3, ENSG00000279306, ZDHHC6, HLTF, CPXM1,
AL031670.1, SLC52A1, H2BC20P, FLT3, CHD1L, MEN1, LGALS8-AS1, ECE2, GNL2, ENSG00000176510, TTLL6, PDIA3, LRRC71, PREPL, ENSG00000223635, LMO7-AS1, ENSG00000248278, PLCB4, ENSG00000267487, ENSG00000272057, AP002478.2, CSGALNACT2, HSPB1, LOC100420385, NBDY,
ATP6V0E2, TMBIM1, AGMAT, SNORA64, UQCC3, ENSG00000272834, PARS2, NCKAP5-AS2, PTRH2, ZMIZ1, UBE2C, TRIM31, AGK, ZSWIM5, SLC26A9, AC008897.2, SP4, ENSG00000225981, ANO2, TGFBR1, LOC124900179, LRRC8A, AP001363.2, RNU6-284P, MYPOP,
ZZZ3, KRABD3, ENSG00000226933, AC005841.1, FAM13B, NFE2, H2AC11, ACSL3, ADRA2A, OLIG2, PRR13, SNRPB2, AC003102.1, AC010327.5, GALNT12, ACBD3, TOP1MT, ALAS1, LPAR2, HERC1, MYO19, PCBP1-AS1, ENSG00000260806, ENSG00000279744, GYPA,
LDB3, ENSG00000218772, MPST, AL139424.1, HSD17B2, RPS3, TNFSF10, UMODL1-AS1, C22orf23, PLEKHA6, UGT3A2, ENSG00000237139, HEATR5A, MIR3661, PCYOX1, GHRL, LOC124900267, AC124067.1, LINC01572, NR2F2, H4C16, AC048341.2, ZNF766, ENPP5, ATAD2B,
RTEL1, EPHA5, ELP5, AC027801.1, URM1, CYP7B1, STRADA, GNG12, KBTBD8, AL109811.4, COQ5, ENSG00000279022, ENSG00000257545, LIMS1, IL2, SLC25A18, UBE2Q2, FZD2, TMEM235, AC005912.2, CHERP, RALGPS2, ENSG00000218792, TBC1D23, ENSG00000265451,
PRAME, ENSG00000262583, STC1, EGR1, MFSD12, DHX9, IKZF5, OTUD6B, INPP5B, AC020978.4, ENSG00000166848, RNA5SP44, GGT7, AC004803.1, AC005332.1, BRD2, ZNF609, RHD, TBC1D28, ZNF391, RPL30, ATXN7L3-AS1, IL20RB, GSX2, ENSG00000279673,
GM2A, TRAPPC12, C19orf81, ENSG00000250247, ZBED5, CFAP53, MEOX1, TFPI2, NAA30, ENSG00000242244, ENSG00000253330, ENSG00000224911, AL358781.1, YARS2, MED26, ENSG00000205464, AC092958.2, ENSG00000259060, FAM107A, INTS6, AEN, PAQR4, CDC25C, ENSG00000280406, CDR2-DT,
FAF1, FASTKD1, UGGT1, NRCAM, OXER1, CEACAM1, AC009148.1, MIR3202-2, SNAPC2, LOC124901449, SLU7, EHHADH, RSF1, KRT8P12, NUDT13, ENSG00000282995, ENSG00000258752, LOC284788, RHOD, SHISA5, LOC105370947, RNU6-742P, POU2F2, ENSG00000279865, KL,
TMT1A, PA2G4, MT-RNR1, ENSG00000273677, NOL7, TUBB4B, B4GALNT2, CCDC159, DHH-AS1, CNOT7, OXTR, AL139412.1, ATXN7L3, GABRA6, EEFSEC, SEMA5A, AADAT, MVK, HSPA12A, TMEM184B-AS1, AC008429.3, EXOC1, SP110, PCTP, PDE3B,
ENSG00000206145, SCAMP2, AC100778.2, CENPX, NPHP3, ITPRIPL1, CDPF1, AP1S2, GPR162, LPAL2, CNP, ENSG00000248668, FBL, AC121338.1, BIRC6, WFIKKN1, AC084024.3, ENSG00000235316, AVEN, KAT8, ZNF684, ENSG00000249590, HERC2, RAB3IL1, HNRNPLL,
AC023389.1, CXCL14, GPHRB, ENSG00000234233, EEIG1, ENSG00000270842, GLCE, LINC02227, WASHC4, RNU1-78P, ENSG00000253428, KRT73-AS1, CTBP2, MISO1, PLEKHG5, ENSG00000272205, AC008443.4, DDN, CER1, BAHCC1, AL160006.1, ARF4, LINC02361, LIN52, MSANTD2,
LINC03019, BHLHE40-AS1, VSIG4, C5AR1, SPSB3, PLXNC1, ULK1, ENSG00000258989, WDR31, RAB9A, NHLRC3, ENSG00000225194, ENSG00000278200, CTXN1, ENSG00000264538, AC004223.2, PSMA6, VMA22, FNDC10, ENSG00000264148, ZNF460-AS1, ATP6V1B1-AS1, AC011700.1, AF111169.1, LINC02685,
KATNA1, CRIPT, BMP2K-DT, TMIGD3, UNG, ENSG00000226942, LOC124904613, PET117, ENSG00000227758, ZMYND12, AL512408.1, SNORD61, ENSG00000242849, SLC25A5, RNPS1, SNCB, RAP2A, RNGTT, KIF26A, AC242426.2, AP000894.3, LINC02133, LMBR1, CAMSAP2, SCOC,
RAB2B, ENSG00000267282, AC117383.1, ZNF219, DNAAF6, LGALS1, MIR4530, MED14, ENSG00000274269, SEMA3F-AS1, ARRB2, AC009097.4, PIERCE1, ACOT9, SVIL, RO60, SCG3, CEP89, LOC100131496, AL035427.1, EXO5, GREB1, RNY3P11, RNASE2, PDZD2,
TMEM163, AC108136.1, ZFP2, ARHGAP5, KMT2C, AC092354.2, CHM, NIPAL3, STK36, DLX1, FMNL2, EPS15, GAL3ST1, PELO-AS1, DGKH, PPP1R1B, GUF1, UQCRFS1-DT, RTL6, ENSG00000279257, SNAPIN, AC009133.3, GRIN1, AD000671.3, EN2-DT,
NWD2, RILPL1, ENSG00000196295, GPRC5A, CCDC80, USP2-AS1, CCDC9B, ENSG00000225234, ZNF655, CDC6, ENSG00000248121, JAK3, PPP2R2C, MIF4GD, ANKHD1, FAU, ENSG00000267332, LINC00922, AL162399.1, FTL, FURIN, RCAN2-DT, PRPF38AP2, AC137579.1, CRIP2,
TTK, ENSG00000278865, MRPL41, PANK4, SNORD50B, SLC25A1, SIRAL1, BRD3, TPST1, MIR5683, EBF2, PPIC, CKAP2-DT, ENSG00000259929, URGCP-MRPS24, ENSG00000257718, ANKRD16, MICAL1, CEP19, LRP11, FBXW4, AC092920.1, TRCR1, TLL1, ENSG00000237263,
EPHX1, ZNF347, ENSG00000270344, TRIL, TRAM1, ENSG00000253125, CHD9, ENSG00000271538, EID2, CACUL1, ACP1, CCNP, CCL3, SLC35D3, ENSG00000268186, DMBT1, AC122688.2, ABCA12, C1RL-AS1, MEGF11, MAN2A2, HHATL-AS1, PPP1R11, XPO1, COL6A1,
OTX1, AC144450.1, CHST8, RNY4P37, BTBD3, RNFT2, KRT5, ENSG00000231113, FCMR, LCLAT1, ENSG00000268870, TMEM132A, RPS21-DT, EIF2B2, GLIS3, TMEM141, AL133551.1, LINC01300, ENSG00000227925, ENSG00000256377, UGT2B10, GDAP1, CDKN1B, PKD1L2, MPLKIP,
GNAI2, FAM53B-AS1, GALNT7-DT, ENSG00000234607, PDCD7, FOLH1B, AL136115.1, FOXO4, AL109976.1, FAM138E, PCYT1A, SRSF6, TNFRSF1B, FHDC1, MYCN, UNC45A, AL022724.2, SCAND1, TEX38, SSR1P2, CYRIB, SNX12, TLCD3A, ENSG00000271727, AL109614.1,
MIR3150BHG, LOC124902453, CEACAM19, OR1A1, MDH1, ENSG00000276089, FER1L4, HMGXB3, AL359232.1, CNBD2, VIPAS39, THY1, ENSG00000280050, SNRPN, SURF4, NAF1, PGRMC1, CAPS2, RPL4P6, ENSG00000258101, AC091153.2, AC025437.4, FES, LOC124900398, ENSG00000269646,
ENSG00000258657, ENSG00000233975, AC104365.3, ENSG00000232855, SCAMP4, MNMIP1, DOCK3, TAF1D, ENSG00000250523, GZF1, EVA1A-AS, SMIM10L1, AC008403.3, AL138995.1, ENSG00000236165, TMEM237, AL049552.1, MIR1470, PIWIL4-AS1, CCRL2, ENSG00000279925, ATXN10, AC009063.3, AL080248.1, RB1CC1,
LPXN, UBXN7, POMT1, HOXA10, USP53, PIH1D1, SUSD2, AC116914.1, AKTIP, RNU2-63P, ADAMTSL5, WSB1, GPD2, ENSG00000271581, ENSG00000256633, CREB3L2, BRSK2, ENSG00000259053, GIMAP4, ENSG00000262294, ACHE, ENSG00000248394, AL133243.3, AL355001.2, PCOLCE2,
NUBP1, PRDM4, IL5, MLLT3, KCNK12, RN7SL498P, SLC46A3, NXT2, ENSG00000237438, ST20, ANKRD26, ENSG00000272556, STON1, LIAT1, WDR47, RAP1GAP, DIS3, ENSG00000261242, RPL27P3, GTF3C2-AS2, PRRT1B, WAPL-DT, SF3B1, VTRNA1-2, ENSG00000220446,
TRAJ42, POLA2, AP005202.1, MIER3, ENSG00000265798, TPK1, METTL4, EFNA5, NSMCE3, LOC124905170, PROX1-AS1, ENSG00000260795, ZNF8-ERVK3-1, RTL5, COA8, ENSG00000255145, ENSG00000269019, IL17RD, AC007950.2, IRF3, LYAR, AC015912.3, ENSG00000267261, RNU6-1055P, GPR183,
ZBTB25, ADRA1D, ENSG00000224093, ENSG00000280671, NKX2-1, ENSG00000281162, MRPL54, DHDDS, CRACDL, CHUK, RPL21P122, ORC5, BRD4, LOC105274304, BCAT1, B4GAT1-DT, AC027290.1, PSMD14, ENSG00000228791, RBFOX2, ENSG00000229097, HEMK1, CIDECP1, AL133343.1, TRIM45,
ZFP62, HLCS-AS1, PUS7, SNORD55, ENSG00000228265, MIR4520-2, RNU7-38P, RTN4, DSC2, ENSG00000227953, PHF5A, DUOXA2, RTP5, AL034374.1, DUSP9, SP100, TBC1D22B, PCM1, MIR4482, LOC101928093, Z97200.1, MRPL37, CDH13-AS2, TH, GNG7,
ORC6, TCF3, SMIM29, PARPBP, ENSG00000233236, ENSG00000235494, ENSG00000254027, FRMD4B, WDR25, HDAC6, ABCF2, ENSG00000158747, ATP8A2, EXD2, SMARCA4, PSAP, ENSG00000229647, ENSG00000280194, PFKFB3-AS1, CDK2, TMOD1, KLHL8, FARS2, RPLP2P4, U62317.1,
H3P42, ENSG00000278896, OR13C2, CALHM5, BDKRB2, NR2E1, ADAMTS12, MIR1915HG, NRDE2, RNA5SP448, FBN2, NRIP2, AP001180.2, CLMP, ZC3H8, BEX4, ENSG00000278330, RPRML, FUT4, SNORD33, ZNF491, HTRA2, THBS1, LAMB2, PRSS12,
DYNLT2, CDC20-DT, CRBN, RNF25, TIMP3, AC008738.1, ENSG00000231856, LIPT2, ANKS1B, THOC1, KIAA1958, PNOC, AC002563.1, SULT1A1, FNDC5, WDR59, NDUFA10, LY9, RIPK4, TRMT2B, NXPH3, AP000692.2, SRP14, AC027682.6, HEPACAM2,
STARD8, PRF1, DRAM1, ENSG00000224312, ENSG00000279785, QSOX2, PRORP, ENSG00000241690, AOX1, AQP3, ODAD1, PCF11, EGFLAM-AS5, ENSG00000215493, NR0B2, ENSG00000178882, ENSG00000228167, PDGFD, SLC25A19, IL3RA, RSAD1, AC016257.1, TDRD10, ZNF460, NAPSB,
SEMA3C, ENSG00000242147, GPC2, NPEPPSP1, ENSG00000277524, TRIM21, BMAL1, RPS27P30, CUL2, ZNF484, TRBV13, SLC39A13-AS1, MIR4710, LAMA3, AC018553.2, DGKE, NUDCD2, ENSG00000268858, LINC01465, HMGCR, WDR46, RPL7P60, AC011815.1, ENSG00000272273, RFC5,
H1-5, VPS26A, PIK3R6, FBRS, CHRDL1, LINC02026, SLC9A1, IPCEF1, SPPL3, NPTN, RNMT, GRHL2, FSIP2, PRKAB1, ADCY4, SS18L2, GNS, COPS2, AJ003147.2, TAF12, TRANK1, SH2D2A, AC100793.2, AL355300.1, PIGW,
LDHAL6A, SLC39A8, TMEM92-AS1, IL18BP, ENSG00000273885, CCR2, FAM184B, CSPG5, LDAF1, ENSG00000248578, SNX9-AS1, ISY1-RAB43, ZNF384, AL356017.1, MT-TF, CLDN10, EFCAB14-AS1, CC2D1A, ENSG00000283467, ARIH1, ITGA7, ENSG00000226330, DLG5, EVC, ENSG00000235035,
ENSG00000206549, ENSG00000225650, MEIOC, STAG2, LRRC27, CD47, ENSG00000226200, PDZK1, GMNC, RAB15, TAF13, B3GALT4, ENSG00000273654, IGKV6D-41, MBD6, ENSG00000240180, AC026458.2, PAX8-AS1, PRKAG2, IFIH1, AC073389.1, ENSG00000277142, CD320, TMEM268, ALG8,
ZNF830, PPM1K, DVL1, ENSG00000232200, SNX29P2, KLHL29, NDFIP2, MAP2K5, MED28-DT, ENSG00000270889, H3C9P, TMED4, SCAMP1-AS1, ACSM1, ZFPM1-AS1, POLR3B, PVALB, CEP104, ANKS4B, IGLV1-44, HIST2H2AA3, GPRIN3, SLC26A11, PATL1-DT, COX6CP14,
PROCR, DYNLRB2, ENSG00000223473, ENSG00000259307, FILIP1, HNRNPF, RAPGEF4, AL136090.1, DUSP10, SLC5A3, SNHG29, MRPS22, RWDD2B, FKTN-AS1, GEMIN6, GDPD2, TOMM40L, FAM219B, ANKRD36B, ENSG00000111780, LRP5, ENSG00000259555, ENSG00000250485, RARS2, INAFM2,
DPYD-AS1, AC004584.3, MT-ND6, MYEOV, LOC115308161, AP1G2, USP33, SYT4, AL031587.4, ARHGAP6, ZNF709, MIR27A, ENSG00000233255, LHX2, SNORD43, ANKRD42, PCBD2, ISCU, NR4A2

Factor: TCF12 (transcription factor 12)
